Organism: Homo sapiens
Source: DGIdb

Targets (4):
- APOBEC3G (apolipoprotein B mRNA editing enzyme catalytic subunit 3G): DTC
- GMNN (geminin DNA replication inhibitor): DTC
- APOBEC3F (apolipoprotein B mRNA editing enzyme catalytic subunit 3F): DTC
- HPGD (15-hydroxyprostaglandin dehydrogenase): DTC

Compound: GNF-PF-4337
